Macrophage, Spleen, Colorectal Cancer
Homo sapiens, CellMarker 2.0

Cell Ontology: CL:0000235
Papers: Single-cell transcriptome analysis reveals tumor immune microenvironment heterogenicity and granulocytes enrichment in colorectal cancer liver metastases. Cancer letters 2019 (PMID 31610266)
Tissue: Spleen
Condition: Colorectal Cancer

Marker genes (4):
- CD14 (CD14 molecule): experiment (PMID 31610266)
- CD68 (CD68 molecule): experiment (PMID 31610266)
- CD33 (CD33 molecule): experiment (PMID 31610266)
- FCGR2A (Fc gamma receptor IIa): experiment (PMID 31610266)
